# chromosome condensation

Organism: Candida parapsilosis CDC317
Source: Gene Ontology annotations
Aspect: biological process
Evidence codes: IEA electronic annotation

The progressive compaction of dispersed interphase chromatin into threadlike chromosomes prior to mitotic or meiotic nuclear division, or during apoptosis, in eukaryotic cells.

Genes annotated directly (1):
- YCS4 (condensin subunit): acts upstream of or within, IEA

Further genes annotated to more specific terms (3):
CPAR2_201070 HTA2 TOP2

Identifier: GO:0030261
Synonyms: eukaryotic chromosome condensation; nuclear chromosome condensation
Parent terms: is a chromosome organization
Child terms with annotated genes: mitotic chromosome condensation (3)
